Organism: Mus musculus
Source: Alliance of Genome Resources disease annotations
Evidence codes: IEA electronic annotation

Associated genes (1):
- Creb3l1 (cAMP responsive element binding protein 3-like 1): implicated via orthology, IEA based on CREB3L1 (Hsa)

Disease: osteogenesis imperfecta type 16
An osteogenesis imperfecta that has material basis in contiguous gene deletion on chromosome 11p11.
Identifier: DOID:0110345
Synonyms: chromosome 11p11.2 deletion syndrome 91.3-KB; OI16; osteogenesis imperfecta type XVI
Parent terms: is a osteogenesis imperfecta
